Organism: Homo sapiens
Source: Orphanet rare diseases and associated genes

Associated genes (3):
- CALM1 (calmodulin 1): disease-causing germline mutation(s), PMID:23040497 PMID:20301466
- CALM3 (calmodulin 3): disease-causing germline mutation(s), PMID:37528649
- CALM2 (calmodulin 2): disease-causing germline mutation(s), PMID:24917665 PMID:37528649

Disease: Calmodulin-related catecholaminergic polymorphic ventricular tachycardia
Identifier: ORPHA:730657
Parent terms: is a Catecholaminergic polymorphic ventricular tachycardia
